monoatomic ion homeostasis (GO:0050801)
Homo sapiens, miEAA, GO Annotations indirect mature

microRNAs (131):
hsa-miR-1-3p, hsa-miR-106a-5p, hsa-miR-106b-5p, hsa-miR-1182, hsa-miR-1233-5p, hsa-miR-125a-5p, hsa-miR-130a-3p, hsa-miR-130b-3p, hsa-miR-134-3p, hsa-miR-1468-3p, hsa-miR-151a-3p, hsa-miR-15a-5p, hsa-miR-15b-5p, hsa-miR-16-5p, hsa-miR-17-5p, hsa-miR-186-3p, hsa-miR-18a-5p, hsa-miR-18b-5p, hsa-miR-195-5p, hsa-miR-199a-3p, hsa-miR-199b-3p, hsa-miR-19a-3p, hsa-miR-19b-3p, hsa-miR-204-5p, hsa-miR-20a-5p,
hsa-miR-20b-5p, hsa-miR-21-5p, hsa-miR-222-5p, hsa-miR-296-5p, hsa-miR-29a-5p, hsa-miR-301a-3p, hsa-miR-301b-3p, hsa-miR-3116, hsa-miR-3129-5p, hsa-miR-3130-5p, hsa-miR-3158-5p, hsa-miR-3160-5p, hsa-miR-3192-3p, hsa-miR-3194-3p, hsa-miR-329-3p, hsa-miR-3609, hsa-miR-3613-3p, hsa-miR-3618, hsa-miR-362-3p, hsa-miR-3666, hsa-miR-382-5p, hsa-miR-3920, hsa-miR-3925-3p, hsa-miR-3941, hsa-miR-411-5p,
hsa-miR-424-5p, hsa-miR-4267, hsa-miR-4295, hsa-miR-4450, hsa-miR-4463, hsa-miR-4482-5p, hsa-miR-4493, hsa-miR-4499, hsa-miR-4524a-5p, hsa-miR-4524b-5p, hsa-miR-454-3p, hsa-miR-4635, hsa-miR-4645-3p, hsa-miR-4648, hsa-miR-4654, hsa-miR-4667-5p, hsa-miR-4668-5p, hsa-miR-4685-5p, hsa-miR-4700-5p, hsa-miR-4735-3p, hsa-miR-4742-3p, hsa-miR-4747-5p, hsa-miR-4762-3p, hsa-miR-4769-5p, hsa-miR-4796-3p,
hsa-miR-497-5p, hsa-miR-503-5p, hsa-miR-508-5p, hsa-miR-515-5p, hsa-miR-5196-5p, hsa-miR-519a-3p, hsa-miR-519b-3p, hsa-miR-519c-3p, hsa-miR-519d-3p, hsa-miR-519e-5p, hsa-miR-526b-3p, hsa-miR-545-5p, hsa-miR-548ah-5p, hsa-miR-548aj-5p, hsa-miR-548as-3p, hsa-miR-548av-5p, hsa-miR-548aw, hsa-miR-548f-5p, hsa-miR-548g-5p, hsa-miR-548k, hsa-miR-548n, hsa-miR-548x-5p, hsa-miR-5701, hsa-miR-595, hsa-miR-601,
hsa-miR-603, hsa-miR-6076, hsa-miR-629-3p, hsa-miR-646, hsa-miR-660-5p, hsa-miR-661, hsa-miR-6715b-3p, hsa-miR-6753-3p, hsa-miR-6778-5p, hsa-miR-6797-3p, hsa-miR-6832-3p, hsa-miR-6837-5p, hsa-miR-6838-5p, hsa-miR-6852-5p, hsa-miR-6854-5p, hsa-miR-6857-5p, hsa-miR-6882-3p, hsa-miR-7107-3p, hsa-miR-7113-5p, hsa-miR-7114-5p, hsa-miR-7153-3p, hsa-miR-760, hsa-miR-766-3p, hsa-miR-7705, hsa-miR-8054,
hsa-miR-8089, hsa-miR-8485, hsa-miR-891b, hsa-miR-92a-3p, hsa-miR-93-5p, hsa-miR-936
